microRNA set: CGGGACG
Species: Gallus gallus
Database: miEAA, miRBase Seed family mature

microRNAs (1):
gga-miR-12295-5p
